Gene list: Fanconi Anemia Pathway R-HSA-6783310
Species: Homo sapiens
Database: Enrichr library Reactome 2022
Set type: genes taking part in a curated pathway
Resource: https://reactome.org/download-data

Genes (38):
- ATRIP (ATR interacting protein)
- CENPS-CORT (CENPS-CORT readthrough)
- CENPX (centromere protein X)
- DCLRE1A (DNA cross-link repair 1A)
- DCLRE1B (DNA cross-link repair 1B)
- EME1 (essential meiotic structure-specific endonuclease 1)
- EME2 (essential meiotic structure-specific endonuclease subunit 2)
- ERCC1 (ERCC excision repair 1, endonuclease non-catalytic subunit)
- ERCC4 (ERCC excision repair 4, endonuclease catalytic subunit)
- FAAP100 (FA core complex associated protein 100)
- FAAP20 (FA core complex associated protein 20)
- FAAP24 (FA core complex associated protein 24)
- FAN1 (FANCD2 and FANCI associated nuclease 1)
- FANCA (FA complementation group A)
- FANCB (FA complementation group B)
- FANCC (FA complementation group C)
- FANCD2 (FA complementation group D2)
- FANCE (FA complementation group E)
- FANCF (FA complementation group F)
- FANCG (FA complementation group G)
- FANCI (FA complementation group I)
- FANCL (FA complementation group L)
- FANCM (FA complementation group M)
- MUS81 (MUS81 structure-specific endonuclease subunit)
- POLN (DNA polymerase nu)
- POLR1A (RNA polymerase I subunit A)
- POLR1B (RNA polymerase I subunit B)
- RPA3 (replication protein A3)
- RPS27A (ribosomal protein S27a)
- SERPINA2 (serpin family A member 2 (gene/pseudogene))
- SLX1A (structure-specific endonuclease subunit SLX1A)
- SLX4 (SLX4 structure-specific endonuclease subunit)
- UBA52 (ubiquitin A-52 residue ribosomal protein fusion product 1)
- UBB (ubiquitin B)
- UBC (ubiquitin C)
- UBE2T (ubiquitin conjugating enzyme E2 T)
- USP1 (ubiquitin specific peptidase 1)
- WDR48 (WD repeat domain 48)
